Organism: Homo sapiens
Source: ChEA3 tissue library, prostate
Content: genes co-expressed with the factor in samples of this tissue

Co-expressed genes (300):
ZNF814, ZNF587B, ZNF587, ZNF586, ZNF875, ZNF493, GK5, ARID1B, ZNF841, ZNF506, ZFP14, ARL17B, NKTR, ZNF431, PARD3B, CFLAR, ZNF417, ZNF528, PAPPA, LRCH3, ZNF562, SHPRH, HOOK3, GTF2IRD2, ZNF233,
CSPG4P12, GCC2, CATSPER2, HERC2P9, FARP1, SORBS2, AAK1, ZNF667, FBXL20, NPIPB4, ZNF445, TAB3, RBM47, SMAD2, RP11-124L9.2, ZNF321P, SLC25A16, ZNF549, GARRE1, TNRC6B, SMG1P1, MBD5, ZNF333, DPY19L3, ZNF891,
ZNF440, CCDC125, ZNF708, PCCA, LRP2BP, DDX17, TET2, MPV17L, CDKL5, AGO3, BAZ2B, INO80D, SPDYE16, N4BP2L2, ZNF577, LRRC37A3, CARINH, LPP, ZNF793, MDM4, ZNF264, PCDHGA6, NPHP3, ZNF606, NOTCH2NLA,
ATXN3, ARHGEF38, POLR2J3, GOLGB1, ZKSCAN1, UTRN, HLA-DQA1, FAM221A, INTS6, ENOSF1, FAM227A, ZNF439, UBN2, RP11-188C12.2, ANKRD36, PLEKHM3, ZNF83, POU5F2, RGPD5, PCDHGA8, MPDZ, RP11-274B21.1, ZNF224, SMG1, ZNF470,
UBAP1L, PIKFYVE, LONP2, ZNF611, MYO9A, SBF2, SLC22A5, TTC3, UNC5C, CFAP44, ZBTB20, DOP1B, LONRF2, PHC3, ERVW-1, FAM241A, KLHL6, ZNF704, RP11-1023L17.1, AL136097.1, SMARCA2, ZNF432, WDR27, OGG1, C8orf34,
TRPV6, ECHDC2, MED28, SYTL4, ACOT11, ZNF280D, ZNF26, PIGL, REV3L, ICA1L, MRTFB, ZNF652, WTIP, CHD6, C12orf76, AC074141.3, CTD-2245F17.3, BLTP1, L3MBTL1, PLEKHA5, ZNF737, RREB1, ABCA5, THADA, GOLGA4,
MLYCD, DMXL1, AFF1, RP11-10O17.1, SECISBP2, ATXN1, AP000347.2, AHI1, ZNF320, RORA, ELK4, DIP2A, PLA2R1, GRK3, IRGQ, ZNF235, RGPD6, NOPCHAP1, APOL4, SMG1P7, TVP23C, MAPK10, ZNF571, EFHC1, CHST12,
FGF13, KANSL1L, AC109486.1, CBFA2T2, RPL32P3, TSHZ2, ZMAT1, SLC60A2, CNKSR3, AC073333.1, FBXO25, C2CD3, SPATA31G1, AC092881.1, OPHN1, CFAP70, ACTR3C, BMS1P1, AKR1B15, CRYBB2P1, ABI2, ZNF226, ZNF776, LRRTM2, WDR93,
TMEM192, USF3, B4GALNT2, ATP8A1, SMG1P3, UNC80, CARD8, ZNF621, KANSL1, SLC27A5, CPLANE1, SLC35E3, ZNF350, NAIP, FMN1, CA5B, TIGD1, OLA1P3, NPIPB5, FAM47E, PRR34, NT5DC3, ABCA9, TEX9, AC009060.1,
MAGI2, OGT, PIAS2, VMAC, HECTD4, EXOSC6, SZT2, ZNF483, VPS53, CNTNAP2, DIP2C-AS1, GPR155, CCSER1, MPPED2, DMAC2L, ZNF345, RBM5, TXLNGY, UTY, KLRD1, PPM1K, ADCY2, EFCAB12, RP11-437B10.1, NIBAN3,
VPS13D, BBIP1, REL, RP11-347C12.1, ABCA6, PBX1, CACNB4, STAG3, PBOV1, ZNF790, KDM5D, KMT2C, ZNF429, MTRFR, WDFY3, MACF1, ZNF559-ZNF177, NEDD4L, ZNF382, RP11-504P24.3, TCTN1, KATNIP, DPY19L2P2, CGNL1, ATXN7,
DMD, ARHGAP8, SLC35A3, TRIM56, TBCK, FAM13C, SLC27A1, HERC1, ASPA, WDPCP, ADGRV1, SLC25A27, TTLL3, ZNF649, ERV3-1, SPDYE5, NHSL2, ATXN2, ACSF3, ZNF283, TCAF2, HELB, RPAP2, RP11-226E21.4, ZNF529

Transcription factor: ZNF552 (zinc finger protein 552)
